Disease: amelogenesis imperfecta type 1F
Species: Homo sapiens
Database: Rat Genome Database disease ontology annotations
Description: An amelogenesis imperfecta that has material basis in homozygous mutation in the ameloblastin gene (AMBN) on chromosome 4q13.
Identifier: DOID:0110065
Synonyms: AI1F; AMBN-RELATED CONDITION; amelogenesis imperfecta, hypoplastic type 1F; amelogenesis imperfecta, hypoplastic type IF; amelogenesis imperfecta type IF
Parent terms: is a autosomal recessive disease; is a amelogenesis imperfecta
Evidence codes: IAGP association of genotype and phenotype; ISS sequence or structural similarity

Genes annotated directly (2):
- AMBN (ameloblastin): IAGP from ClinVar; IAGP from OMIM; IAGP from ClinVar PMID:25741868; 2 more
- EXOC2 (exocyst complex component 2): IAGP from ClinVar PMID:25741868
